Regulator (lncRNA or gene): B3GALT5-AS1 (B3GALT5 antisense RNA 1)
Species: Homo sapiens
Database: LncTarD

Negatively regulated targets (1):
- MIR203A (microRNA 203a): Colon cancer, transcriptional regulation, cell proliferation(-);cell invasion(+);cell migration(+); PMID 30530918
